microRNA set: GGCAGGG
Species: Mus musculus
Database: miEAA, miRBase Seed family mature

microRNAs (2):
- mmu-miR-346-3p
- mmu-miR-7001-5p
